Organism: Homo sapiens
Source: Probes & Drugs

Targets (4):
- CYP1A2 (cytochrome P450 family 1 subfamily A member 2): biochemical pActivity 5.52
- CYP2D6 (cytochrome P450 family 2 subfamily D member 6 (gene/pseudogene)): biochemical pActivity 5.22
- GRIN1 (glutamate ionotropic receptor NMDA type subunit 1): cellular pActivity 7.0
- GRIN2B (glutamate ionotropic receptor NMDA type subunit 2B): biochemical pActivity 8.1

Compound: PD119709
